# GO0031234 extrinsic to internal side of plasma membrane

Organism: Homo sapiens
Source: miEAA, miRWalk GO mature

microRNAs (51):
- hsa-let-7b-5p
- hsa-miR-1-3p
- hsa-miR-100-5p
- hsa-miR-10a-5p
- hsa-miR-124-3p
- hsa-miR-128-3p
- hsa-miR-142-3p
- hsa-miR-148b-3p
- hsa-miR-149-5p
- hsa-miR-155-5p
- hsa-miR-16-5p
- hsa-miR-17-5p
- hsa-miR-181a-5p
- hsa-miR-181b-5p
- hsa-miR-182-5p
- hsa-miR-186-5p
- hsa-miR-18a-3p
- hsa-miR-18a-5p
- hsa-miR-193b-3p
- hsa-miR-196b-5p
- hsa-miR-197-3p
- hsa-miR-199a-3p
- hsa-miR-200b-3p
- hsa-miR-200c-3p
- hsa-miR-21-5p
- hsa-miR-23b-3p
- hsa-miR-26a-2-3p
- hsa-miR-26a-5p
- hsa-miR-26b-5p
- hsa-miR-30a-5p
- hsa-miR-30b-5p
- hsa-miR-30d-5p
- hsa-miR-30e-5p
- hsa-miR-320a-3p
- hsa-miR-320b
- hsa-miR-324-3p
- hsa-miR-331-3p
- hsa-miR-335-5p
- hsa-miR-378a-3p
- hsa-miR-423-5p
- hsa-miR-429
- hsa-miR-615-3p
- hsa-miR-652-3p
- hsa-miR-877-3p
- hsa-miR-9-5p
- hsa-miR-92a-3p
- hsa-miR-92b-3p
- hsa-miR-93-5p
- hsa-miR-935
- hsa-miR-98-5p
- hsa-miR-99a-5p
